Joubert syndrome 10
Rattus norvegicus, Alliance of Genome Resources disease annotations

A Joubert syndrome that has material basis in X-linked recessive inheritance of mutation in the OFD1 gene on chromosome Xp22.2.

Identifier: DOID:0110981
Synonyms: JBTS10
Parent terms: is a Joubert syndrome; is a X-linked recessive disease; is a Muscle Hypotonia
Evidence codes: IEA electronic annotation

Associated genes (1):
- Ofd1 (Ofd1 centriole and centriolar satellite protein): implicated via orthology, IEA based on OFD1 (Hsa)
